Compound: Calcium phosphate
Species: Homo sapiens
Database: DSigDB
Evidence: text mining of abstracts

Genes named with it (65):
- BMP7 (bone morphogenetic protein 7): PMID 22507295, 22778284, 20189819, 22277992, 22764209, 21461916
- SLC34A2 (solute carrier family 34 member 2): PMID 23741096, 20425862, 23164546, 22941890, 22941890, 23873558
- CEACAM1 (CEA cell adhesion molecule 1): PMID 23173325, 24858072, 21326954, 22169169, 24904727, 20144747
- CSF1 (colony stimulating factor 1): PMID 20458689, 21515042, 23683288, 22461003, 21951284, 21855167
- MMP9 (matrix metallopeptidase 9): PMID 21154244, 21723952, 24039232, 21700005, 24418082
- VEGFA (vascular endothelial growth factor A): PMID 20178096, 20979756, 21272932, 20189819, 23088882, 23114998
- NELFCD (negative elongation factor complex member C/D): PMID 24120484, 21530828, 23988791, 22777876, 21372257, 23095872
- PTH (parathyroid hormone): PMID 19795094, 20236187, 21897423, 23393179, 23548209, 20567864
- FLT4 (fms related receptor tyrosine kinase 4): PMID 22979907, 21732529, 23529905, 24913441, 19756968
- OPN1SW (opsin 1, short wave sensitive): PMID 20665684, 20217190, 20229185, 21611794, 23686773, 24985222
- AWAT2 (acyl-CoA wax alcohol acyltransferase 2): PMID 21438535, 21076415, 20035875, 22560311, 21037382, 20196644
- LNPEP (leucyl and cystinyl aminopeptidase): PMID 22552596, 22268059, 20170952, 19908128, 22190199, 24031556
- DMP1 (dentin matrix acidic phosphoprotein 1): PMID 21458067, 21081166, 21081166, 21239500, 22527697, 22527697
- TIMM8A (translocase of inner mitochondrial membrane 8A): PMID 24063177, 23343569, 24426900, 19903542, 21221733
- MRS2 (magnesium transporter MRS2): PMID 20516202, 23188529, 20635084, 24802860, 21037382, 23649554
- PLXNA3 (plexin A3): PMID 24192136, 22335192, 22814954, 21261484, 22536596, 21414629
- ALKBH3 (alkB homolog 3, alpha-ketoglutarate dependent dioxygenase): PMID 22359666, 22842219, 22842219, 23942722, 21622210
- LDHA (lactate dehydrogenase A): PMID 19707858, 21421269, 23343569, 21290594, 23568426, 20091914
- SLC25A20 (solute carrier family 25 member 20): PMID 20224935, 21910942, 24172080, 23225789, 20486786, 23911496
- RAPGEF5 (Rap guanine nucleotide exchange factor 5): PMID 20448073, 23713629, 22383747, 22608801, 22130958, 23879438
- FGF13 (fibroblast growth factor 13): PMID 24670963, 23088882, 20447261, 22962037, 21778669, 19921434
- TNFSF11 (TNF superfamily member 11): PMID 23529979, 21515042, 23091492, 23072829, 21951284, 24259122
- CASR (calcium sensing receptor): PMID 22828988, 24754868, 21147284, 22437409, 22213182, 22577108
- RUNX2 (RUNX family transcription factor 2): PMID 24831936, 20105194, 22689391, 19403161, 21745111, 24375540
- BTF3P11 (basic transcription factor 3 pseudogene 11): PMID 22623280, 21963155, 21094794, 21515042, 21383509, 20211333
- OPTN (optineurin): PMID 21440636, 20026403, 21421269, 21889202, 24374818, 22579711
- RTN3 (reticulon 3): PMID 23910280, 24299655, 24090874, 23662153, 23969919, 24130249
- ATP8A2 (ATPase phospholipid transporting 8A2): PMID 22359666, 23595088, 24379908, 24324152, 23942722, 24395775
- BMP2 (bone morphogenetic protein 2): PMID 21983022, 21292513, 23732874, 22524330, 23629530, 22977741
- REEP5 (receptor accessory protein 5): PMID 21458067, 19949943, 24434535, 23675415, 24401375, 21772958
- DDR2 (discoidin domain receptor tyrosine kinase 2): PMID 22014651, 23791977, 22842219, 22975624, 21479680
- TNF (tumor necrosis factor): PMID 21963155, 23643262, 21421269, 21371424, 21281745, 20014296
- CSN2 (casein beta): PMID 23716961, 21787200, 21774861, 22488208, 23001914, 23964632
- HBB (hemoglobin subunit beta): PMID 23384535, 21734123, 21401350, 22388610, 23713629, 22089803
- IL6 (interleukin 6): PMID 22623280, 22613184, 22169307, 21691830, 24140198, 20368304
- FN1 (fibronectin 1): PMID 22087415, 21901187, 20392613, 19962459, 20035875, 22391411
- TRAPPC9 (trafficking protein particle complex subunit 9): PMID 22220747, 23364896, 21774463, 23469542, 21175979, 21562888
- VDR (vitamin D receptor): PMID 22503810, 21967444, 25069497, 23055614, 21327712, 24586387
- MID1 (midline 1): PMID 20822481, 21091340, 20570346, 22269651, 23968499, 20014296
- HPD (4-hydroxyphenylpyruvate dioxygenase): PMID 20647361, 21190171, 20960183, 24275478, 23643262, 23296515
- SPINK1 (serine peptidase inhibitor Kazal type 1): PMID 20359555, 24927681, 23376238, 24733686, 19931057, 23687075
- CSF2 (colony stimulating factor 2): PMID 21512200, 23530714, 23857555, 23296515, 21951284
- KRT10 (keratin 10): PMID 21556346, 20225034, 22428981, 21706042, 22967000
- ZNF143 (zinc finger protein 143): PMID 21556978, 22103149, 22664458, 23537596, 21773047, 22798237
- CYLD (CYLD lysine 63 deubiquitinase): PMID 20431200, 20176364, 20052521, 24451864, 20035875, 20122723
- NDUFAB1 (NADH:ubiquinone oxidoreductase subunit AB1): PMID 22374649, 23956545, 20080960, 20671783, 22102967, 24021325
- CPP (ceruloplasmin pseudogene): PMID 23956545, 21683571, 22518383, 22902178, 22299456, 24619419
- SPARC (secreted protein acidic and cysteine rich): PMID 24904727, 20141417, 20141417, 20087773, 22279000, 23769321
- SLC25A16 (solute carrier family 25 member 16): PMID 24270588, 24440662, 23323560, 24939077, 22666129, 22648976
- MSC (musculin): PMID 20233614, 21337706, 22774411, 22764209, 21995670, 20088701
- LEP (leptin): PMID 20200981, 20200981, 19858320, 22398419, 22960044, 19709134
- ASRGL1 (asparaginase and isoaspartyl peptidase 1): PMID 19856200, 21442765, 22607133, 23983180, 22543006, 21722953
- PPARG (peroxisome proliferator activated receptor gamma): PMID 22594974, 23566802, 24768062, 22828988, 21914403, 20575690
- CXXC1 (CXXC finger protein 1): PMID 20144747, 19856200, 20438109, 21042996, 19619194, 20488536
- F9 (coagulation factor IX): PMID 22128804, 22927324, 23038145, 22594227, 21051874, 23022011
- MGP (matrix Gla protein): PMID 23054192, 20368306, 21147284, 23504408, 21037382, 23223222
- CD40LG (CD40 ligand): PMID 24927681, 23298780, 24826838, 20857323, 22652553, 22616219
- INS (insulin): PMID 19857608, 20084047, 22832093, 21784177, 20048693, 24022513
- ALB (albumin): PMID 23090758, 20431200, 21740754, 20730928, 20977950, 20546252
- CALCR (calcitonin receptor): PMID 21093909, 23683288, 23072829, 21951284, 24376855, 21815187
- BEST1 (bestrophin 1): PMID 20484446, 21308754, 21199211, 24312334, 24101107
- FGF23 (fibroblast growth factor 23): PMID 21888857, 22523113, 23137826, 23137826, 21235497, 23413976
- LYZ (lysozyme): PMID 20233611, 22331375, 24776487, 22729020, 21859156, 21539944
- NPHS1 (NPHS1 adhesion molecule, nephrin): PMID 20231935, 22014820, 23216036, 23396526, 24940457, 23260568
- MIR155HG (MIR155 host gene): PMID 23507657, 20657861, 21518008, 24473360, 21919971, 22220590
